# PABPC5-AS1

Organism: Homo sapiens
Source: miEAA, NPInter mature

microRNAs (1):
- hsa-miR-106a-3p
